Relations of Homo sapiens PTCHD3 in curated interaction databases, through Pathway Commons

PTCHD3 interacts with ABCB9 (BioGRID) [PMID 33961781]; ABCD4 (BioGRID) [PMID 33961781]; ABHD3 (BioGRID) [PMID 33961781]; ADCK2 (BioGRID) [PMID 33961781]; ATL2 (BioGRID) [PMID 33961781]; ATP2A3 (BioGRID) [PMID 33961781]; BTN2A2 (BioGRID) [PMID 33961781]; CCDC57 (IntAct/BioGRID) [PMID 32296183]; CHMP4B (BioGRID) [PMID 31586073]; CLTC (IntAct/BioGRID) [PMID 30021884]; CYP51A1 (BioGRID) [PMID 33961781]; DNAJC18 (BioGRID) [PMID 33961781]; ENTREP3 (BioGRID) [PMID 33961781]; FADS1 (BioGRID) [PMID 33961781]; FAM8A1 (BioGRID) [PMID 33961781]; HMGCR (BioGRID) [PMID 33961781]; MINDY1 (BioGRID) [PMID 33961781]; NPLOC4 (BioGRID) [PMID 33961781]; PGAP1 (BioGRID) [PMID 33961781]; PIGO (BioGRID) [PMID 33961781]; PPP1R15B (BioGRID) [PMID 33961781]; SARAF (BioGRID) [PMID 33961781]; SLC12A6 (BioGRID) [PMID 33961781]; ST7L (BioGRID) [PMID 33961781]; TAP2 (BioGRID) [PMID 33961781].
PTCHD3 interacts with TMEM231 (BioGRID) [PMID 33961781]; TMPPE (BioGRID) [PMID 33961781]; UFL1 (BioGRID) [PMID 32807901]; VRK2 (BioGRID) [PMID 33961781].